Organism: Homo sapiens
Source: ChEA3 tissue library, prostate
Content: genes co-expressed with the factor in samples of this tissue

Co-expressed genes (300):
EPN3, SLC46A1, DNAJC30, CISD3, MED16, ZNF497, TM7SF2, PYCR3, HSD17B1, PRPF6, TRMT2A, LRFN1, GCDH, ANKRD16, TRPM2, NKPD1, JMJD8, LIPT2, IRF2BPL, TIMM13, SLC39A4, MIEN1, ZFPM1, FOXP3, NDUFS6,
ZNF771, OAZ1, HOXC9, THAP7, LIN7B, RPL36, RITA1, ALKBH4, FAHD1, METRN, ABC13-47488600E17.1, PGP, FIBP, ALKBH7, UQCC3, FRG1FP, PIGX, P2RY11, MGMT, KRI1, MRGBP, C8orf82, COPS6, APEH, TUFM,
WDR55, NOP9, CTC-260F20.3, MBD3, NSUN5, NR2C2AP, DNASE2, SNRNP48, ESS2, CTD-2192J16.22, GADD45GIP1, TKFC, TEDC1, EME1, C1orf35, SFXN4, ATP5F1D, RP4-583P15.15, CTU1, CCDC34, MCAT, GFER, ATG4D, MPV17L2, FDX2,
TIMM22, ITPK1, PAX1, ZNF414, CCDC137, LRRC37A9P, CDK16, SAMD1, RNF208, PSMC5, ZNRD2, OR7E14P, DBIL5P, ZNF428, RBBP8NL, RNF40, POLR3H, CNP, APC2, SLC37A4, TOP1, TSPY10, HAUS5, NLE1, GDF11,
ZNF689, DGCR6, BAMBI, RPS26, SEZ6L2, XXYLT1, CBX2, MRPS11, RPF2, C22orf46P, ENOX2, GP1BB, RNF187, TIMM8B, RALY, NTMT1, ECE2, SMDT1, NUCLEOLIN, TTC36, COIL, GGTA2P, PIGM, TIMM50, PECR,
RMND5B, TMEM223, ST13P2, BRICD5, DEGS2, SLC19A1, SIL1, CIAO3, STK16, MXD3, RP11-341D18.2, HMGB1P1, FRG1CP, DGAT1, NABP2, RBM10, FAM78A, RP11-315D16.2, LL0XNC01-131B10.2, POLR3K, DNAJB12, RP11-259G18.1, MARCHF9, CTXN1, CH17-53B9.2,
SPDYE7P, RPS8P10, GINS2, SPOUT1, EMC10, RP11-734E19.1, U47924.6, POC1A, MESD, CABP7, C17orf67, PELP1, FUZ, WIZ, ALG12, RNASEK-C17orf49, AD000671.6, AP3D1, NPM1P4, NAIF1, IMP4, USP27X, VHL, YWHAEP1, MMAB,
BAZ1B, SLC49A3, C21orf58, SUPT4H1, PPP2R2A, RP11-36C20.1, RP11-350O14.18, SRSF8, RP11-983G14.3, UBTFL9, POLR2L, SIX3, MGC2752, QTGAL, LSM4, RPL23AP57, AC009950.1, POLR2E, ZNF764, PAK4, NSMF, SRPK2P1, GPAT4, TLCD1, PTGDR2,
KBTBD6, MAST1, RPL23AP38, FOXRED2, MATCAP1, RP11-48B14.1, RPL12P27, RP11-744K17.8, FRG1EP, MRPL34, SURF2, ECI1, TSEN54, P3H4, RP11-23E10.4, B3GNT4, FOXH1, RP11-542C16.2, RP11-130L8.3, RP11-480O10.2, RPL12P12, FAM86C2P, MYO19, CBARP, SRP72,
THOC2, BNIP3P1, SF3B2, GS1-309P15.4, DMAC1, SAPCD2, DND1, RP11-290O12.1, TMEM97, MTG2, MNS1, TYSND1, ABCF1, SUN3, PHKG1, RP11-434D2.9, RP11-345J4.5, CCDC74BP1, HIRIP3, ANAPC7, RP11-10G12.2, DDX46, DHRS7B, RPL5P9, RSPH9,
PPP2R5D, LSG1, RP4-785G19.2, GATA2, ROM1, SH2D7, UBE2V1, DALRD3, PCYT2, HAGHL, GET4, MED29, SLC25A11, CTC-484M2.1, RP5-928E24.4, TEKT3, RPL13, STAG3L4, GAGE1, PPP1R27, LRP3, PTRH1, APOOL, SLC25A48, RAD9A,
SLC25A17, EMILIN3, RPL21P122, ADGRL1, NKX6-1, PIK3R2, GABBR2, KRTAP5-4, RWDD4P2, DNLZ, FAM110A, SMARCA4, CCDC78, SHC1P2, PURA, EXOSC9, SNRNP25, CSTL1, RPL13A, DNAJC17, BRD7P2, PRMT2IP, TBCAP3, TRMT61A, RP11-692M12.5

Transcription factor: SOX12 (SRY-box transcription factor 12)
